# SYCE1L

Organism: Homo sapiens
Source: miEAA, miRTarBase mature

microRNAs (5):
- hsa-miR-1292-5p
- hsa-miR-425-3p
- hsa-miR-4747-5p
- hsa-miR-493-3p
- hsa-miR-5196-5p
